Organism: Homo sapiens
Source: Harmonizome dataset HMDB Metabolites of Enzymes
Set type: metabolite
Association: protein-metabolite associations by manual literature curation
Measurement: association by literature curation

Genes (34):
- CEL (carboxyl ester lipase)
- MOGAT2 (monoacylglycerol O-acyltransferase 2)
- PNLIPRP2 (pancreatic lipase related protein 2 (gene/pseudogene))
- CPT1A (carnitine palmitoyltransferase 1A)
- MOGAT1 (monoacylglycerol O-acyltransferase 1)
- CES1 (carboxylesterase 1)
- LIPE (lipase E, hormone sensitive type)
- PNPLA3 (patatin like domain 3, 1-acylglycerol-3-phosphate O-acyltransferase)
- CPT1B (carnitine palmitoyltransferase 1B)
- CD36 (CD36 molecule (CD36 blood group))
- APOA4 (apolipoprotein A4)
- MOGAT3 (monoacylglycerol O-acyltransferase 3)
- MTTP (microsomal triglyceride transfer protein)
- APOA1 (apolipoprotein A1)
- DGAT2 (diacylglycerol O-acyltransferase 2)
- PNPLA4 (patatin like domain 4, phospholipase and triacylglycerol lipase)
- LPL (lipoprotein lipase)
- PNLIPRP1 (pancreatic lipase related protein 1)
- SLC27A1 (solute carrier family 27 member 1)
- LIPF (lipase F, gastric type)
- PNLIP (pancreatic lipase)
- MGLL (monoglyceride lipase)
- PLB1 (phospholipase B1)
- LIPA (lipase A, lysosomal acid type)
- APOB (apolipoprotein B)
- APOC3 (apolipoprotein C3)
- APOA5 (apolipoprotein A5)
- LIPG (lipase G, endothelial type)
- CETP (cholesteryl ester transfer protein)
- P4HB (prolyl 4-hydroxylase subunit beta)
- APOE (apolipoprotein E)
- DGAT1 (diacylglycerol O-acyltransferase 1)
- CPT2 (carnitine palmitoyltransferase 2)
- LIPC (lipase C, hepatic type)

Set: TG(18:1(9Z)/18:3(9Z,12Z,15Z)/22:6(4Z,7Z,10Z,13Z,16Z,19Z))
Link: http://www.hmdb.ca/metabolites/HMDB50179
